Organism: Mus musculus
Source: CellMarker 2.0
Tissue: Adipose tissue
Condition: normal

Marker genes (6):
- Cidea (cell death-inducing DNA fragmentation factor, alpha subunit-like effector A): experiment (PMID 32286228)
- Cox7a1 (cytochrome c oxidase subunit 7A1): experiment (PMID 32286228)
- Leptin: experiment (PMID 31003944)
- Ppargc1α: experiment (PMID 31003944)
- Ucp1 (uncoupling protein 1 (mitochondrial, proton carrier)): experiment (PMID 31003944)
- Zic1 (zinc finger protein of the cerebellum 1): experiment (PMID 32286228)

Cell type: Brown adipocyte, Adipose tissue
Cell Ontology: CL:0000449
Papers: Identification of functional lipid metabolism biomarkers of brown adipose tissue aging. Molecular metabolism 2019 (PMID 31003944) | Single cell transcriptomics identifies a unique adipose lineage cell population that regulates bone marrow environment. eLife 2020 (PMID 32286228)
